Organism: Canis lupus familiaris
Source: Gene Ontology annotations
Aspect: biological process
Evidence codes: IBA biological aspect of ancestor; IEA electronic annotation

Genes annotated directly (3):
- MYOF (myoferlin): involved in, IEA
- DYSF (dysferlin): involved in, IBA; IEA
- FER1L5 (fer-1 like family member 5): involved in, IBA

GO term: T-tubule organization
A process that is carried out at the cellular level that results in the assembly, arrangement of constituent parts, or disassembly of the T-tubule. A T-tubule is an invagination of the plasma membrane of a muscle cell that extends inward from the cell surface around each myofibril.
Identifier: GO:0033292
Synonyms: T-tubule organisation; transverse tubule organization
Parent terms: is a membrane organization; part of plasma membrane organization; part of muscle cell development
